PD139656
Homo sapiens, Probes & Drugs

Targets (4):
- SMN1 (survival of motor neuron 1, telomeric): biochemical pActivity 5.5
- RORC (RAR related orphan receptor C): biochemical pActivity 4.45
- CTSK (cathepsin K): covalent; biochemical pActivity 5.37
- ALDH1A1 (aldehyde dehydrogenase 1 family member A1): biochemical pActivity 4.65
